# Absent Segment Of Posterior Cerebral Artery MP:0013840

Organism: Mus musculus
Source: Enrichr library MGI Mammalian Phenotype Level 4 2024
Set type: genes associated with a phenotype
Resource: http://www.informatics.jax.org/

Genes (24):
- Cmip (c-Maf inducing protein)
- Pdzk1 (PDZ domain containing 1)
- Trappc9 (trafficking protein particle complex 9)
- Mybphl (myosin binding protein H-like)
- Flvcr2 (feline leukemia virus subgroup C cellular receptor 2)
- Rala (Ras like proto-oncogene A)
- Atg16l1 (autophagy related 16 like 1)
- Auts2 (autism susceptibility candidate 2)
- Trim45 (tripartite motif-containing 45)
- Pth1r (parathyroid hormone 1 receptor)
- Rpgrip1l (Rpgrip1-like)
- Cyp11a1 (cytochrome P450, family 11, subfamily a, polypeptide 1)
- Unk (unkempt family zinc finger)
- Nsun2 (NOL1/NOP2/Sun domain family member 2)
- H13 (histocompatibility 13)
- Tulp4 (TUB like protein 4)
- Prmt7 (protein arginine N-methyltransferase 7)
- Prrc2b (proline-rich coiled-coil 2B)
- Setd5 (SET domain containing 5)
- Psph (phosphoserine phosphatase)
- Sh3pxd2a (SH3 and PX domains 2A)
- Pierce1 (piercer of microtubule wall 1)
- Adcy9 (adenylate cyclase 9)
- Crim1 (cysteine rich transmembrane BMP regulator 1)
